GO term: ribulose-1,5-bisphosphate carboxylase/oxygenase activator activity
Species: Arabidopsis thaliana
Database: Gene Ontology annotations
Description: Binds to and iincreases the activity of rubisco by the removal of otherwise inhibitory sugar phosphates: RuBP, and in some plants, 2-carboxyarabinitol 1-phosphate.
Identifier: GO:0046863
Synonyms: ribulose-1,5-bisphosphate carboxylase/oxygenase activase activity; ribulose-bisphosphate carboxylase activase activity; rubisco activase activity; rubisco activator
Parent terms: is a enzyme activator activity
Aspect: molecular function
Evidence codes: IBA biological aspect of ancestor; IDA direct assay; IEA electronic annotation

Genes annotated directly (2):
- AT1G73110 (P-loop containing nucleoside triphosphate hydrolases superfamily protein): enables, IEA
- RCA (rubisco activase): enables, IDA PMID:16822862; IBA
